peroxisome organization
Schizosaccharomyces pombe, Gene Ontology annotations

A process that is carried out at the cellular level which results in the assembly, arrangement of constituent parts, or disassembly of a peroxisome. A peroxisome is a small, membrane-bounded organelle that uses dioxygen (O2) to oxidize organic molecules.

Identifier: GO:0007031
Synonyms: peroxisome organisation
Parent terms: is a organelle organization
Child terms with annotated genes: peroxisome fission (6); peroxisome inheritance (1); protein localization to peroxisome (17)
Aspect: biological process
Evidence codes: IBA biological aspect of ancestor; IEA electronic annotation; IGI genetic interaction; ISO sequence orthology

Genes annotated directly (6):
- dnm1 (dynamin-related GTPase Dnm1): involved in, IGI with vps1 PMID:18088324
- pex12 (ubiquitin-protein ligase E3): involved in, IBA
- pex16 (Pex16 family peroxisome import protein): involved in, IBA
- pex32 (peroxin Pex32): involved in, IBA; IEA
- SPOM_SPCC737.05 (peroxin Pex28/29): involved in, ISO
- vps1 (dynamin family protein Vps1): involved in, IGI with dnm1 PMID:18088324; IEA

Genes annotated directly: involved in, IEA (4):
- mug65 (spore wall assembly protein)
- pas4 (peroxin pas4)
- pex1 (AAA family ATPase Pex1)
- pex3 (peroxin-3 peroxisome import protein)

Further genes annotated to more specific terms (17):
fis1, inp2, mdv1, pex11, pex13, pex14, pex19, pex5, pex6, pex7, pex8, SPOM_SPAC1F12.04C, SPOM_SPAC4H3.01, SPOM_SPAC57A7.15C, SPOM_SPBC3E7.11C, SPOM_SPCC16C4.04, ubc16
